# WRKY6 (AT1G62300)

Organism: Arabidopsis thaliana
Source: AGRIS AtRegNet

Unconfirmed direct targets, activated, PMID 12000796 (1):
FRK1
